Disease: dilated cardiomyopathy 1GG
Species: Homo sapiens
Database: Alliance of Genome Resources disease annotations
Description: A dilated cardiomyopathy that has material basis in mutation in the SDHA gene on chromosome 5p15.33.
Identifier: DOID:0110435
Synonyms: CMD1GG
Parent terms: is a monogenic disease; is a dilated cardiomyopathy
Evidence codes: IAGP association of genotype and phenotype

Associated genes (1):
- SDHA (succinate dehydrogenase complex flavoprotein subunit A): implicated, IAGP
